Organism: Mus musculus
Source: miEAA, GO Annotations indirect mature

microRNAs (18):
- mmu-miR-374b-5p
- mmu-miR-543-3p
- mmu-miR-759
- mmu-miR-329-3p
- mmu-miR-466m-3p
- mmu-miR-410-3p
- mmu-miR-338-5p
- mmu-miR-495-3p
- mmu-miR-298-5p
- mmu-miR-1264-3p
- mmu-miR-344e-3p
- mmu-miR-344d-3p
- mmu-miR-466f-3p
- mmu-miR-466i-3p
- mmu-miR-362-3p
- mmu-miR-369-3p
- mmu-miR-1192
- mmu-miR-466o-3p

microRNA set: regulation of fibrinolysis (GO:0051917)
